# ARGLU1

Organism: Homo sapiens
Source: miEAA, miRTarBase mature

microRNAs (32):
hsa-miR-1-3p, hsa-miR-103a-3p, hsa-miR-103b, hsa-miR-107, hsa-miR-1193, hsa-miR-1243, hsa-miR-126-5p, hsa-miR-1273h-3p, hsa-miR-1301-3p, hsa-miR-155-5p, hsa-miR-219b-3p, hsa-miR-32-5p, hsa-miR-3651, hsa-miR-3678-3p, hsa-miR-3943, hsa-miR-432-3p, hsa-miR-4323, hsa-miR-4463, hsa-miR-4668-5p, hsa-miR-4684-3p, hsa-miR-4773, hsa-miR-4795-3p, hsa-miR-5047, hsa-miR-548u, hsa-miR-5687,
hsa-miR-6501-3p, hsa-miR-656-3p, hsa-miR-6769a-3p, hsa-miR-7156-3p, hsa-miR-7161-5p, hsa-miR-744-3p, hsa-miR-877-3p
